Organism: Canis lupus familiaris
Source: Gene Ontology annotations
Aspect: molecular function
Evidence codes: IEA electronic annotation

Genes annotated directly (1):
- HSD17B1 (hydroxysteroid 17-beta dehydrogenase 1): enables, IEA

GO term: estradiol binding
Binding to estradiol.
Identifier: GO:1903924
Parent terms: is a steroid binding
